# resistance to chemicals: decreased (lithium hexafluorophosphate)

Organism: Saccharomyces cerevisiae S288C
Source: Saccharomyces Genome Database phenotype annotations

Genes whose perturbation gives this phenotype (75):
- AEP2 (Aep2p): null, systematic mutation set, increased sensitivity at the LC50 PMID:33924665
- ATP10 (Atp10p): null, classical genetics, significant increase in sensitivity at the LC50 PMID:33924665; null, systematic mutation set, increased sensitivity at the LC50 PMID:33924665
- ATP11 (Atp11p): null, classical genetics, significant increase in sensitivity at the LC50 PMID:33924665; null, systematic mutation set, increased sensitivity at the LC50 PMID:33924665
- ATP23 (putative metalloprotease): null, classical genetics, significant increase in sensitivity at the LC50 PMID:33924665; null, systematic mutation set, increased sensitivity at the LC50 PMID:33924665
- BRP1 (Brp1p): null, systematic mutation set, increased sensitivity at the LC50 PMID:33924665
- CAT5 (putative monooxygenase CAT5): null, systematic mutation set, increased sensitivity at the LC50 PMID:33924665
- CBT1 (Cbt1p): null, systematic mutation set, increased sensitivity at the LC50 PMID:33924665
- COQ2 (4-hydroxybenzoate octaprenyltransferase): null, systematic mutation set, increased sensitivity at the LC50 PMID:33924665
- COX12 (cytochrome c oxidase subunit VIb): null, classical genetics, significant increase in sensitivity at the LC50 PMID:33924665; null, systematic mutation set, increased sensitivity at the LC50 PMID:33924665
- COX14 (Cox14p): null, classical genetics, significant increase in sensitivity at the LC50 PMID:33924665; null, systematic mutation set, increased sensitivity at the LC50 PMID:33924665
- COX23 (Cox23p): null, systematic mutation set, increased sensitivity at the LC50 PMID:33924665
- COX5A (cytochrome c oxidase subunit Va): null, classical genetics, significant increase in sensitivity at the LC50 PMID:33924665; null, systematic mutation set, increased sensitivity at the LC50 PMID:33924665
- DDI1 (Ddi1p): null, systematic mutation set, increased sensitivity at the LC50 PMID:33924665
- EAF7 (Eaf7p): null, systematic mutation set, increased sensitivity at the LC50 PMID:33924665
- ECM13 (Ecm13p): null, systematic mutation set, increased sensitivity at the LC50 PMID:33924665
- ECM30 (Ecm30p): null, systematic mutation set, increased sensitivity at the LC50 PMID:33924665
- EXO1 (Rad2 family nuclease EXO1): null, systematic mutation set, increased sensitivity at the LC50 PMID:33924665
- GCV2 (glycine decarboxylase subunit P): null, systematic mutation set, increased sensitivity at the LC50 PMID:33924665
- GEM1 (ERMES complex Ca(2+)-binding regulatory GTPase GEM1): null, systematic mutation set, increased sensitivity at the LC50 PMID:33924665
- GFD2 (Gfd2p): null, systematic mutation set, increased sensitivity at the LC50 PMID:33924665
- GIM3 (tubulin-binding prefolding complex subunit GIM3): null, systematic mutation set, increased sensitivity at the LC50 PMID:33924665
- HAP2 (transcription activator HAP2): null, systematic mutation set, increased sensitivity at the LC50 PMID:33924665
- HAP3 (Hap3p): null, systematic mutation set, increased sensitivity at the LC50 PMID:33924665
- HMI1 (ATP-dependent 3'-5' DNA helicase): null, systematic mutation set, increased sensitivity at the LC50 PMID:33924665
- HUR1 (Hur1p): null, systematic mutation set, increased sensitivity at the LC50 PMID:33924665
- HXT5 (hexose transporter HXT5): null, systematic mutation set, increased sensitivity at the LC50 PMID:33924665
- IES2 (Ies2p): null, systematic mutation set, increased sensitivity at the LC50 PMID:33924665
- IMG2 (mitochondrial 54S ribosomal protein mL49 IMG2): null, systematic mutation set, increased sensitivity at the LC50 PMID:33924665
- LAG2 (Lag2p): null, systematic mutation set, increased sensitivity at the LC50 PMID:33924665
- LAS17 (actin-binding protein LAS17): null, systematic mutation set, increased sensitivity at the LC50 PMID:33924665
- LCL1 (Lcl1p): null, systematic mutation set, increased sensitivity at the LC50 PMID:33924665
- LDB19 (Ldb19p): null, systematic mutation set, increased sensitivity at the LC50 PMID:33924665
- LPX1 (triglyceride lipase): null, systematic mutation set, increased sensitivity at the LC50 PMID:33924665
- MAC1 (Mac1p): null, systematic mutation set, increased sensitivity at the LC50 PMID:33924665
- MNE1 (Mne1p): null, systematic mutation set, increased sensitivity at the LC50 PMID:33924665
- MPH1 (3'-5' DNA helicase): null, systematic mutation set, increased sensitivity at the LC50 PMID:33924665
- MRX21 (Mrx21p): null, systematic mutation set, increased sensitivity at the LC50 PMID:33924665
- MUD2 (Mud2p): null, systematic mutation set, increased sensitivity at the LC50 PMID:33924665
- MUS81 (Mus81p): null, systematic mutation set, increased sensitivity at the LC50 PMID:33924665
- NCL1 (tRNA (cytosine-C5-)-methyltransferase): null, systematic mutation set, increased sensitivity at the LC50 PMID:33924665
- OPI7 (Dubious open reading frame; unlikely to encode a functional protein, based on available experimental and comparative sequence data; partially overlaps verified gene VID21/YDR359C): null, systematic mutation set, increased sensitivity at the LC50 PMID:33924665
- OXR1 (Oxr1p): null, systematic mutation set, increased sensitivity at the LC50 PMID:33924665
- PAT1 (deadenylation-dependent mRNA-decapping factor PAT1): null, systematic mutation set, increased sensitivity at the LC50 PMID:33924665
- PET122 (Pet122p): null, systematic mutation set, increased sensitivity at the LC50 PMID:33924665
- PET8 (Pet8p): null, systematic mutation set, increased sensitivity at the LC50 PMID:33924665
- PKR1 (Pkr1p): null, systematic mutation set, increased sensitivity at the LC50 PMID:33924665
- QCR2 (ubiquinol--cytochrome-c reductase subunit 2): null, classical genetics, significant increase in sensitivity at the LC50 PMID:33924665; null, systematic mutation set, increased sensitivity at the LC50 PMID:33924665
- QCR6 (ubiquinol--cytochrome-c reductase subunit 6): null, classical genetics, significant increase in sensitivity at the LC50 PMID:33924665; null, systematic mutation set, increased sensitivity at the LC50 PMID:33924665
- QRI7 (putative N(6)-L-threonylcarbamoyladenine synthase): null, systematic mutation set, increased sensitivity at the LC50 PMID:33924665
- REX4 (putative 3'-5' exonuclease): null, systematic mutation set, increased sensitivity at the LC50 PMID:33924665
- RIM1 (Rim1p): null, systematic mutation set, increased sensitivity at the LC50 PMID:33924665
- RPL42A (60S ribosomal protein eL42 RPL42A): null, systematic mutation set, increased sensitivity at the LC50 PMID:33924665
- SDD4 (Sdd4p): null, systematic mutation set, increased sensitivity at the LC50 PMID:33924665
- SKY1 (serine/threonine protein kinase SKY1): null, systematic mutation set, increased sensitivity at the LC50 PMID:33924665
- SLM3 (tRNA-5-taurinomethyluridine 2-sulfurtransferase): null, systematic mutation set, increased sensitivity at the LC50 PMID:33924665
- SND2 (Snd2p): null, systematic mutation set, increased sensitivity at the LC50 PMID:33924665
- SWF1 (palmitoyltransferase SWF1): null, systematic mutation set, increased sensitivity at the LC50 PMID:33924665
- TEF4 (translation elongation factor EF1B gamma): null, systematic mutation set, increased sensitivity at the LC50 PMID:33924665
- TGS1 (RNA methyltransferase): null, systematic mutation set, increased sensitivity at the LC50 PMID:33924665
- THR4 (threonine synthase THR4): null, systematic mutation set, increased sensitivity at the LC50 PMID:33924665
- TIP1 (putative lipase): null, systematic mutation set, increased sensitivity at the LC50 PMID:33924665
- TOM6 (Tom6p): null, systematic mutation set, increased sensitivity at the LC50 PMID:33924665
- UBC4 (E2 ubiquitin-conjugating protein UBC4): null, systematic mutation set, increased sensitivity at the LC50 PMID:33924665
- URE2 (glutathione peroxidase): null, systematic mutation set, increased sensitivity at the LC50 PMID:33924665
- VMA21 (Vma21p): null, systematic mutation set, increased sensitivity at the LC50 PMID:33924665
- VPS24 (ESCRT-III subunit protein VPS24): null, systematic mutation set, increased sensitivity at the LC50 PMID:33924665
- VPS51 (Vps51p): null, systematic mutation set, increased sensitivity at the LC50 PMID:33924665
- VPS8 (CORVET complex membrane-binding subunit VPS8): null, systematic mutation set, increased sensitivity at the LC50 PMID:33924665
- VPS9 (guanine nucleotide exchange factor VPS9): null, systematic mutation set, increased sensitivity at the LC50 PMID:33924665
- VRP1 (Vrp1p): null, systematic mutation set, increased sensitivity at the LC50 PMID:33924665
- YDL062W: null, systematic mutation set, increased sensitivity at the LC50 PMID:33924665
- YDL187C: null, systematic mutation set, increased sensitivity at the LC50 PMID:33924665
- YDR209C (uncharacterized protein): null, systematic mutation set, increased sensitivity at the LC50 PMID:33924665
- YKL162C (type II protein arginine methyltransferase): null, systematic mutation set, increased sensitivity at the LC50 PMID:33924665
- YPR148C (uncharacterized protein): null, systematic mutation set, increased sensitivity at the LC50 PMID:33924665

Parent terms: is a resistance to chemicals: decreased
